# neuromyelitis optica

Organism: Xenopus laevis
Source: Alliance of Genome Resources disease annotations
Evidence codes: IEA electronic annotation

A central nervous system disease characterized by inflammation of the optic nerve (optic neuritis) and inflammation of the spinal cord (myelitis).

Associated genes (13):
- nefh.L (neurofilament heavy chain L homeolog): marker via orthology, IEA based on NEFH (Hsa)
- mmp9.2.S (matrix metallopeptidase 9 gene 2 S homeolog): marker via orthology, IEA based on MMP9 (Hsa)
- il6.S (interleukin 6 S homeolog): marker via orthology, IEA based on IL6 (Hsa)
- aqp4.S (aquaporin 4 S homeolog): implicated via orthology, IEA based on AQP4 (Hsa)
- nefl.S (neurofilament light chain S homeolog): marker via orthology, IEA based on NEFL (Hsa)
- aqp4.L (aquaporin 4 L homeolog): implicated via orthology, IEA based on AQP4 (Hsa)
- nefl.L (neurofilament light chain L homeolog): marker via orthology, IEA based on NEFL (Hsa)
- mmp9.2.L (matrix metallopeptidase 9 gene 2 L homeolog): marker via orthology, IEA based on MMP9 (Hsa)
- il6.L (interleukin 6 L homeolog): marker via orthology, IEA based on IL6 (Hsa)
- nefh.S (neurofilament heavy chain S homeolog): marker via orthology, IEA based on NEFH (Hsa)
- chit1.S (chitinase 1 (chitotriosidase) S homeolog): marker via orthology, IEA based on CHIT1 (Hsa)
- mmp9.S (matrix metallopeptidase 9 gene 1 S homeolog): marker via orthology, IEA based on MMP9 (Hsa)
- chia.S (chitinase acidic S homeolog): marker via orthology, IEA based on CHIA (Hsa)

Identifier: DOID:8869
Synonyms: Devic's disease; Devic's neuromyelitis optica; Devic's syndrome; Devic disease; Devic neuromyelitis optica; Devic neuromyelitis opticas
Parent terms: is a autoimmune disease of peripheral nervous system; is a transverse myelitis; is a optic neuritis
